Organism: Homo sapiens
Source: Enrichr library HMDB Metabolites
Set type: enzymes and proteins linked to a metabolite
Resource: http://www.hmdb.ca/downloads

Genes (50):
ATP10A, ATP10B, ATP10D, ATP11A, ATP11B, ATP11C, ATP8A1, ATP8A2, ATP8B1, ATP8B2, ATP8B3, ATP8B4, ATP9A, CEPT1, CHPT1, CLC, LCAT, LPCAT1, LPCAT2, LPCAT3, LRAT, LYPLA1, LYPLA2, PCTP, PLA2G10,
PLA2G12A, PLA2G12B, PLA2G15, PLA2G1B, PLA2G2A, PLA2G2D, PLA2G2E, PLA2G2F, PLA2G3, PLA2G4A, PLA2G4B, PLA2G5, PLA2G6, PLD1, PLD2, PLD3, PLD4, PLD5, PLSCR1, PLSCR2, PLSCR3, PLSCR4, PLSCR5, PLTP, SGMS1

Set: PC(16:0/16:0) (HMDB00564)
